PLA2G7
Homo sapiens, miEAA, miRTarBase mature

microRNAs (18):
hsa-miR-6833-3p hsa-miR-335-5p hsa-miR-377-3p hsa-miR-4768-5p hsa-miR-4282 hsa-miR-342-3p hsa-miR-8485 hsa-miR-6873-3p hsa-miR-6817-3p hsa-miR-4524b-3p hsa-miR-323a-3p hsa-miR-7110-3p hsa-miR-4775 hsa-miR-7702 hsa-miR-590-3p hsa-miR-5571-5p hsa-miR-124-3p hsa-miR-4789-3p
